# 19185848-TableS1

Organism: Homo sapiens
Source: Harmonizome dataset GeneSigDB Published Gene Signatures
Set type: PubMedID
Association: gene-PubMedID associations by PubMedID of publication reporting gene signature
Measurement: association by data aggregation

Genes (320):
TRPC4AP, NCAPG, DNAAF9, CACNB3, GPM6A, FBXO7, APC, GPR162, RORA, PAK5, RTN1, FKBP1B, SEMA4G, KIF5A, DOP1B, NOL4L, GPRIN3, PTER, DNER, PLPPR4, EFR3B, DBN1, SYNPR, PAK1, ATL1,
MMP24, CENPW, CELF3, ASIC1, HIVEP1, NREP, CPEB2, CENPP, NHLH2, CHD3, CEP55, CLMP, GIMAP8, PLCB1, SHANK3, GNG3, CPEB4, APC2, MAP3K12, RAB33A, PGM2L1, GJD2, MAPK8IP1, SNAP91, CCSER1,
ATAT1, THSD7A, MAST1, CDKN3, ADCY5, CDCA3, GP1BB, WSCD2, PIK3R3, CAMSAP3, BTBD8, CCNA2, BMERB1, KIF20A, PLXNA3, SPHKAP, TUBB3, CELF5, KIF1B, DNAJC6, CENPA, PHGDH, UBE2QL1, PODXL2, CDC42,
PIMREG, NDRG4, MINDY2, GRIA4, PID1, SH3KBP1, BIRC5, CXADR, SERPING1, YPEL4, JPH4, CELF4, PRRT2, SORBS1, APBB1, DMXL2, RAB6B, SGO1, EDIL3, HIVEP2, GPR173, MIAT, MAPT, APLP1, NKAIN1,
RABGAP1L, SH3BP5, BIN1, S100A16, PEA15, ETV5, SV2B, TACC3, SH2D3C, CEMIP2, TRIO, DLGAP5, SCN3A, NRXN1, RAB3A, GAS2L3, TUB, SMARCA1, SPDL1, AAK1, BDH1, IGFBPL1, NPTX1, SNAP25, PHF20L1,
THRA, INA, CNTN2, CKAP2, NRCAM, TRNP1, MYT1, SCN8A, EBP, SEMA4F, AQP6, EPB41L1, TMEM169, PLPPR1, STK36, PDE4D, KIF2C, RBFOX1, CTSF, ADD2, ELAVL4, GGT7, LRRTM2, PCDH20, PKIA,
CNIH2, SCRT2, CDC20, OIP5, SV2A, SYT1, TMEM191C, ATP9A, NHLH1, STXBP1, SEMA6A, STMN2, DBNDD1, MIS18BP1, SERPINI1, MAP6, NAPB, KLHL35, SS18L1, CDK5R1, SPAG5, TUBB2A, GMIP, NACAD, KLHDC8A,
SLC17A6, MGAT5B, PLK1, MYT1L, EFNB2, NAP1L2, TPM3, ARPP21, AFAP1, KLHL32, CHGB, PNOC, MCF2L, CCNB1, CADM2, APBA1, AURKA, GDPD5, HRK, CDC25C, DOP1A, KIF3C, HMMR, BUB1B, KCNQ2,
SAPCD2, DTNA, CACNA1B, KLF12, NDE1, ZNF423, TSPYL4, CACNB4, ZFPM2, SRR, CADPS, KIDINS220, NOTCH2, NPR2, AGO4, KCNK2, CDCA2, LOC728392, UBE2C, STMN4, CNTN1, NUSAP1, MAGI1, MLLT11, AIFM3,
PCDHB9, ACER3, KIFC2, TEX14, NDC80, MKRN1, BRSK2, DCLK1, KIF5C, SGIP1, PLCD1, L1CAM, CKAP2L, SYNGR3, CDCA8, GLCE, SEPTIN3, KLC1, PDZRN3, GABBR1, PRKCB, KLF7, TNIK, RCAN2, SYT11,
CACNA1C, TLE2, H2AC25, ST8SIA2, SPC24, GYG1, TCP11L2, NFASC, HOOK1, MAPK10, TTYH2, WDR47, PCSK1N, NEDD4L, WDR13, KIF21B, MAP2, PRKCZ, TMEM229B, ZBTB46, ELMO1, GRINA, GRIK2, ASXL3, RGS17,
SCRN1, RNASEL, DUSP8, LHX1, FBXO32, LSAMP, DISP2, OLFML2B, KDM5B, TP53INP2, ASPHD1, ACTL6B, ABCA7, SYP, EHD3, ARHGEF7, EML5, CADM3, CLVS1, DCX, PF4, TSPOAP1, SEZ6L2, KNSTRN, CCNB2,
ACKR1, KIF22, NEUROD1, CD200, MAP4, RBBP6, ATP8B2, TMTC2, METRN, TUBB4A, PPM1E, KIF23, CYFIP2, ANO4, DPYSL3, SCRT1, SRGAP3, PARPBP, PIK3R1, CNPY1

Study: PMID:19185848
Link: http://genesigdb.org/genesigdb/signaturedetail.jsp?signatureId=19185848-TableS1
